Organism: Mus musculus
Source: TransmiR v3, ChIP-seq

Level 1: binding at a predicted promoter (108):
- mmu-mir-721
- mmu-mir-6376
- mmu-mir-466e
- mmu-mir-1946b
- mmu-mir-15a
- mmu-mir-467a-8
- mmu-mir-466h
- mmu-mir-467a-7
- mmu-mir-1298
- mmu-mir-466b-6
- mmu-mir-669i
- mmu-mir-669m-1
- mmu-mir-3063
- mmu-mir-466o
- mmu-mir-669a-11
- mmu-mir-3093
- mmu-mir-466c-3
- mmu-mir-467a-10
- mmu-mir-466b-5
- mmu-mir-669a-8
- mmu-mir-3086
- mmu-mir-669m-2
- mmu-mir-7b
- mmu-mir-466b-2
- mmu-mir-669g
- mmu-mir-297a-4
- mmu-mir-467a-3
- mmu-mir-764
- mmu-mir-467d
- mmu-mir-448
- mmu-mir-466g
- mmu-mir-466b-1
- mmu-mir-669a-9
- mmu-mir-669d
- mmu-mir-669a-2
- mmu-mir-128-2
- mmu-mir-467c
- mmu-mir-466a
- mmu-mir-669j
- mmu-mir-297a-3
- mmu-mir-196a-1
- mmu-mir-669b
- mmu-mir-6405
- mmu-mir-466d
- mmu-mir-669f
- mmu-mir-6236
- mmu-mir-1912
- mmu-mir-467a-5
- mmu-mir-124b
- mmu-mir-669a-7
- mmu-mir-467b
- mmu-mir-5120
- mmu-mir-101c
- mmu-mir-467a-1
- mmu-mir-669l
- mmu-mir-669c
- mmu-mir-467a-4
- mmu-mir-466f-3
- mmu-mir-466b-7
- mmu-mir-669d-2
- mmu-mir-466f-2
- mmu-mir-669a-4
- mmu-mir-669a-6
- mmu-mir-5129
- mmu-mir-669o
- mmu-mir-9b-1
- mmu-mir-483
- mmu-mir-467a-6
- mmu-mir-669h
- mmu-mir-3967
- mmu-mir-669a-5
- mmu-mir-297c
- mmu-mir-669a-10
- mmu-mir-182
- mmu-mir-669a-12
- mmu-mir-466b-3
- mmu-mir-1911
- mmu-mir-129b
- mmu-mir-16-1
- mmu-mir-467e
- mmu-mir-669a-3
- mmu-mir-297a-2
- mmu-mir-669k
- mmu-mir-669a-1
- mmu-mir-669e
- mmu-mir-183
- mmu-mir-466l
- mmu-mir-669p-2
- mmu-mir-466c-2
- mmu-mir-1264
- mmu-mir-467a-9
- mmu-mir-466m
- mmu-mir-9-2
- mmu-mir-297b
- mmu-mir-466f-1
- mmu-mir-96
- mmu-mir-466p
- mmu-mir-466b-8
- mmu-mir-467a-2
- mmu-mir-9-1
- mmu-mir-669p-1
- mmu-mir-466n
- mmu-mir-3552
- mmu-mir-10a
- mmu-mir-196b
- mmu-mir-383
- mmu-mir-466b-4
- mmu-mir-466c-1

Level 2: binding at a promoter supported by high-throughput data (15):
mmu-mir-10b, mmu-mir-137, mmu-mir-151, mmu-mir-1843b, mmu-mir-3077, mmu-mir-3084-2, mmu-mir-6336, mmu-mir-664, mmu-mir-6769b, mmu-mir-678, mmu-mir-6911, mmu-mir-693, mmu-mir-6990, mmu-mir-7030, mmu-mir-7068

Transcription factor: Cbx8 (chromobox 8)
